# nitric oxide metabolic process (GO:0046209)

Organism: Rattus norvegicus
Source: miEAA, GO Annotations indirect mature

microRNAs (2):
- rno-miR-144-3p
- rno-miR-344b-1-3p
